GPRC5A (Homo sapiens): relations recorded in curated interaction databases

GPRC5A interacts with ACTB (IntAct/BioGRID) [PMID 26496610]; ACTR2 (IntAct/BioGRID) [PMID 26496610]; AHCY (IntAct) [PMID 28877994]; ANKFY1 (BioGRID) [PMID 34079125]; ANLN (BioGRID) [PMID 31586073]; ARF3 (BioGRID) [PMID 35844135]; ARL4C (BioGRID) [PMID 35844135]; ATG16L1 (BioGRID) [PMID 37689310]; ATP6AP2 (IntAct/BioGRID) [PMID 26496610]; CDH1 (BioGRID) [PMID 25468996]; CFTR (IntAct/BioGRID) [PMID 26618866, 29924966]; CHMP4B (BioGRID) [PMID 31586073]; CIT (BioGRID) [PMID 31586073]; CTTN (IntAct) [PMID 28877994]; CYB5A (BioGRID) [PMID 31536960]; DBN1 (IntAct/BioGRID) [PMID 26496610]; DTX2 (BioGRID) [PMID 35198878]; ECT2 (BioGRID) [PMID 31586073]; EIF4A1 (BioGRID) [PMID 22939629]; ESR2 (BioGRID) [PMID 29509190]; GAPDH (IntAct/BioGRID) [PMID 30021884]; GOLT1B (IntAct/BioGRID) [PMID 26496610]; GTF2F2 (BioGRID) [PMID 22939629]; HDAC6 (BioGRID) [PMID 35676659]; HRAS (BioGRID) [PMID 30639242].
GPRC5A interacts with HSPA1A (BioGRID) [PMID 32687490]; HSPA1B (BioGRID) [PMID 32687490]; HSPA7 (BioGRID) [PMID 32687490]; HSPA8 (BioGRID) [PMID 32687490]; HSPA9 (BioGRID) [PMID 22939629]; KIF14 (BioGRID) [PMID 31586073]; KIF20A (BioGRID) [PMID 31586073]; KIF23 (BioGRID) [PMID 31586073]; KRAS (BioGRID) [PMID 30639242, 34079125]; LAMP2 (BioGRID) [PMID 34079125]; LAMP3 (BioGRID) [PMID 34079125]; LAMTOR1 (BioGRID) [PMID 33961781]; LATS1 (BioGRID) [PMID 35941108]; LIMA1 (IntAct/BioGRID) [PMID 26496610]; MPV17 (BioGRID) [PMID 22939629]; MYH9 (IntAct/BioGRID) [PMID 26496610]; MYO19 (IntAct/BioGRID) [PMID 26496610]; NAPA (IntAct) [PMID 28877994]; NAPG (IntAct) [PMID 28877994]; NOLC1 (BioGRID) [PMID 22939629]; NPC1 (BioGRID) [PMID 33144569]; NUPR1 (BioGRID) [PMID 32780723]; PHGDH (IntAct) [PMID 28877994]; PLEKHA7 (IntAct) [PMID 28877994]; PSMD14 (BioGRID) [PMID 30745168].
GPRC5A interacts with RAB11A (BioGRID) [PMID 34079125]; RAB25 (BioGRID) [PMID 37232246]; RAB5C (IntAct/BioGRID) [PMID 26496610]; RAB7A (IntAct/BioGRID) [PMID 26496610]; RAB9A (BioGRID) [PMID 34079125]; RAC1 (BioGRID) [PMID 31871319]; RAC2 (BioGRID) [PMID 31871319]; RAC3 (BioGRID) [PMID 31871319]; RHOA (BioGRID) [PMID 31871319]; RHOB (BioGRID) [PMID 31871319, 34079125]; RHOC (BioGRID) [PMID 31871319]; RHOD (BioGRID) [PMID 31871319]; RHOH (BioGRID) [PMID 31871319]; RHOJ (BioGRID) [PMID 31871319]; RHOQ (BioGRID) [PMID 31871319]; RPN1 (IntAct) [PMID 28877994]; RPRD1B (IntAct) [PMID 28877994]; RPSA (IntAct) [PMID 28877994]; RRBP1 (IntAct) [PMID 28877994]; RSPRY1 (IntAct) [PMID 28877994]; SAFB (IntAct) [PMID 28877994]; SDC4 (IntAct) [PMID 28877994]; SEC13 (IntAct) [PMID 28877994]; SEC23A (IntAct) [PMID 28877994]; SEC23B (IntAct) [PMID 28877994].
GPRC5A interacts with SEC24C (IntAct) [PMID 28877994]; SEH1L (IntAct) [PMID 28877994]; SEMA7A (IntAct) [PMID 28877994]; SEPHS1 (IntAct) [PMID 28877994]; SEPTIN2 (IntAct) [PMID 28877994]; SEPTIN7 (IntAct) [PMID 28877994]; SERPINH1 (IntAct) [PMID 28877994]; SET (IntAct) [PMID 28877994]; SETD1A (IntAct) [PMID 28877994]; SF1 (IntAct) [PMID 28877994]; SFPQ (IntAct) [PMID 28877994]; SGF29 (IntAct) [PMID 28877994]; SGTA (IntAct) [PMID 28877994]; SH3GL1 (IntAct) [PMID 28877994]; SH3KBP1 (IntAct) [PMID 28877994]; SHKBP1 (IntAct) [PMID 28877994]; SIPA1L3 (IntAct) [PMID 28877994]; SLBP (IntAct) [PMID 28877994]; SLC25A3 (BioGRID) [PMID 22939629]; SMN1 (IntAct) [PMID 28877994]; SMN2 (IntAct) [PMID 28877994]; SMTN (IntAct) [PMID 28877994]; SNRNP70 (IntAct) [PMID 28877994]; SNW1 (IntAct) [PMID 28877994]; SNX9 (IntAct) [PMID 28877994].
GPRC5A interacts with SORBS1 (IntAct) [PMID 28877994]; SORBS2 (IntAct) [PMID 28877994]; SPINT1 (IntAct) [PMID 28877994]; SPTAN1 (IntAct) [PMID 28877994]; SPTBN1 (IntAct) [PMID 28877994]; SQSTM1 (IntAct) [PMID 28877994]; SRC (IntAct) [PMID 28877994]; SRRM2 (IntAct) [PMID 28877994]; SRRT (IntAct) [PMID 28877994]; SSR1 (IntAct) [PMID 28877994]; STOML2 (IntAct) [PMID 28877994]; STON2 (IntAct) [PMID 28877994]; STX7 (BioGRID) [PMID 34079125]; SYNPO (IntAct/BioGRID) [PMID 26496610]; TGOLN2 (BioGRID) [PMID 35696571]; TMEM17 (IntAct/BioGRID) [PMID 26638075]; TMEM192 (BioGRID) [PMID 33545068]; TRIM25 (BioGRID) [PMID 29117863]; TRIM37 (BioGRID) [PMID 33194618]; WWP1 (BioGRID) [PMID 29635000]; ZNF585A (BioGRID) [PMID 26496610].